Relations of Homo sapiens KLF15 in MSigDB transcription factor motif sets, through Pathway Commons

KLF15 has its expression controlled by AHR; AR; BPTF; CUX1; EN1; GATA1; GFI1; JUN; MAZ; MEF2A; MTF1; POU2F1; SP1; TCF3; TFAP4; VDR; ZHX2.